# metabolic syndrome X pathway

Organism: Homo sapiens
Source: Rat Genome Database Pathway Ontology annotations
Evidence codes: ISO sequence orthology

The metabolic syndrome is a multiphenotypic condition with concurrent features of several diseases and metabolic abnormalities. Insulin resistance, obesity and hypertension are considered risk factors. Alterations in lipid, glucose and cholesterol metabolic pathways, among others, can contribute to the multifactorial metabolic syndrome and the conditions associated with it.

Genes annotated directly (1):
- HMGCR (3-hydroxy-3-methylglutaryl-CoA reductase): ISO PMID:19461650

Further genes annotated to more specific terms (48):
- HKDC1 (hexokinase domain containing 1)
- AKT2 (AKT serine/threonine kinase 2)
- CACNA1A (calcium voltage-gated channel subunit alpha1 A)
- MAPK10 (mitogen-activated protein kinase 10)
- MAFA (MAF bZIP transcription factor A)
- PRKCD (protein kinase C delta)
- PIK3R3 (phosphoinositide-3-kinase regulatory subunit 3)
- KCNJ11 (potassium inwardly rectifying channel subfamily J member 11)
- SOCS4 (suppressor of cytokine signaling 4)
- MAPK1 (mitogen-activated protein kinase 1)
- SOCS1 (suppressor of cytokine signaling 1)
- SOCS2 (suppressor of cytokine signaling 2)
- HK2 (hexokinase 2)
- SLC2A2 (solute carrier family 2 member 2)
- MTOR (mechanistic target of rapamycin kinase)
- HK1 (hexokinase 1)
- MAPK9 (mitogen-activated protein kinase 9)
- ADIPOQ (adiponectin, C1Q and collagen domain containing)
- PIK3CA (phosphatidylinositol-4,5-bisphosphate 3-kinase catalytic subunit alpha)
- PRKCE (protein kinase C epsilon)
- PIK3R5 (phosphoinositide-3-kinase regulatory subunit 5)
- CACNA1E (calcium voltage-gated channel subunit alpha1 E)
- IKBKB (inhibitor of nuclear factor kappa B kinase subunit beta)
- CACNA1B (calcium voltage-gated channel subunit alpha1 B)
- PIK3CD (phosphatidylinositol-4,5-bisphosphate 3-kinase catalytic subunit delta)
- SOCS3 (suppressor of cytokine signaling 3)
- PIK3R2 (phosphoinositide-3-kinase regulatory subunit 2)
- PIK3CB (phosphatidylinositol-4,5-bisphosphate 3-kinase catalytic subunit beta)
- PRKCZ (protein kinase C zeta)
- PDX1 (pancreatic and duodenal homeobox 1)
- PIK3R1 (phosphoinositide-3-kinase regulatory subunit 1)
- IRS4 (insulin receptor substrate 4)
- INSR (insulin receptor)
- CACNA1C (calcium voltage-gated channel subunit alpha1 C)
- GCK (glucokinase)
- CACNA1D (calcium voltage-gated channel subunit alpha1 D)
- TNF (tumor necrosis factor)
- PKLR (pyruvate kinase L/R)
- ABCC8 (ATP binding cassette subfamily C member 8)
- IRS1 (insulin receptor substrate 1)
- MAPK3 (mitogen-activated protein kinase 3)
- CACNA1G (calcium voltage-gated channel subunit alpha1 G)
- PIK3CG (phosphatidylinositol-4,5-bisphosphate 3-kinase catalytic subunit gamma)
- IRS2 (insulin receptor substrate 2)
- INS (insulin)
- HK3 (hexokinase 3)
- MAPK8 (mitogen-activated protein kinase 8)
- SLC2A4 (solute carrier family 2 member 4)

Identifier: PW:0000174
Synonyms: abdominal obesity-metabolic syndrome 1 pathway; dysmetabolic syndrome X pathway; metabolic syndrome pathway
Parent terms: is a cardiovascular system disease pathway; is a metabolic disease pathway
Child terms with annotated genes: type 2 diabetes mellitus pathway (48)
